# Respiratory Insufficiency

Organism: Homo sapiens
Source: DisGeNET, curated associations
Class: Pathologic Function

Associated genes (13):
- MECP2 (methyl-CpG binding protein 2): score 0.40; CTD; 1 papers
- TBCD (tubulin folding cofactor D): score 0.40; CTD; 1 papers
- IFT80 (intraflagellar transport 80): score 0.40; CTD; 1 papers
- MGME1 (mitochondrial genome maintenance exonuclease 1): score 0.40; CTD; 1 papers
- CACNA1S (calcium voltage-gated channel subunit alpha1 S): score 0.30; CTD; 1 papers
- IGF1R (insulin like growth factor 1 receptor): score 0.30; CTD; 1 papers
- MAPT (microtubule associated protein tau): score 0.30; CTD; 1 papers
- OPRM1 (opioid receptor mu 1): score 0.30; CTD; 1 papers
- PDYN (prodynorphin): score 0.30; CTD; 1 papers
- PLAT (plasminogen activator, tissue type): score 0.30; CTD; 1 papers
- TRH (thyrotropin releasing hormone): score 0.30; CTD; 2 papers
- SLC23A1 (solute carrier family 23 member 1): score 0.30; CTD; 1 papers
- FBLN5 (fibulin 5): score 0.30; CTD; 1 papers

UMLS: C0035229
